# BL798 (PTEN)

Organism: Homo sapiens
Source: Harmonizome dataset NURSA Protein Complexes
Set type: protein complex
Association: protein-protein complex associations by identification of protein in complex recovered using IP-MS
Measurement: protein complex by immuno-precipitation followed by mass spectrometry

Genes (24):
ACTG1, DARS1, DCD, EEF1A1, EEF1A2, HDAC2, HSPA1B, HSPA2, HSPA5, HSPA6, HSPA8, HSPB1, IFT172, LRRC10, PRSS55, PTEN, RNF123, TUBA1C, TUBA3E, TUBB, TUBB2A, TUBB4B, TUBB6, VIM
